Organism: Homo sapiens
Source: ChEA3, ARCHS4 co-expression library
Content: the 300 genes whose expression follows the factor's most closely across public RNA-seq samples

Co-expressed genes (300):
ITGA9, LIM2, ZNF137P, PTPN4, RBAK, SRSF3, ST6GAL2, RBBP7, RPRD1A, SENP2, ZNF701, DCP2, ATN1, G3BP1, MGAT4EP, BRCA2, PHB1P9, DNA2, SET, NAALAD2, ZNF813, USP34, NAE1, ZNF146, VTI1BP2,
PRKACA, SRSF6, TRBV22OR9-2, TRAV8-1, ATP6V0C, ZNF451, SINHCAF, RAB11B, CLSTN1, ZFP42, BTF3L4P4, TRBV12-2, MLLT1, TOM1L2, DDIAS, SKIL, BTF3L4, ZNF358, DNAJB2, GRINA, OR8G7P, CALM3, GPBP1, ZNF761, ULK4,
NPM1, LAP3P2, ESCO1, ZNF143, NFIC, VPS35, CAPNS1, CASTOR1, ZNF649, PIP5K1C, XRCC5, MAP7D1, RO60, UBE2G1, CD81, ZMYM5, TLE5, NR6A1, DAB2IP, ABCE1, ZKSCAN2, AEBP2, CRIPTO, PTOV1, CTDNEP1,
GDI1, G3BP2, TMEM167A, ZNF286A, AATF, CSNK1A1, USP44, NUCB1, BTBD2, VRK1, VMA21, SDF4, MSH6, NUP155, SIKE1, ELOVL6, ZZZ3, CIC, MT-ND3, EPN1, ASTE1, MSH2, TMEM259, TERF1, MGAT4B,
CSE1L, NUP50, DVL1, ZNF737, L1TD1, MAPK8IP3, RSL1D1, UBA6, ZMIZ2, MTSS2, ZNF285BP, CYB5R3, EIF4E, GNB1, ZNF417, CTIF, PLK4, PRPF40A, BCLAF1, MXD4, PPIHP1, BBS9, NOP2, MASTL, RIF1,
ZNF93, ZNF468, ZDHHC8, INF2, TMPO, ZNF969P, DCUN1D1, DBF4, CD151, HAUS6, ZNF681, MGA, WDHD1, SRSF10, HELLS, FAM117B, GTF2E1, GSK3A, NUDT21, RAB11FIP3, TPM3P9, PPP1R12C, SPDYE17, ICE2, SF3B1,
BCL2L2, TBC1D9B, PTPN1, GTF2H2C_2, DCAF13, PKD1, VEGFB, TBL1XR1, TMEM33, DDX5, ERCC6L2, NCBP2, DLGAP5, SLC25A23, LIN9, HNRNPC, PSMC1P10, MAP2K2, NLGN2, MTBP, DHX15, RRN3, ZFAND3, SORBS3, ZNF850,
BAG6, CHMP4B, PARGP1, GNAS, WBP2, VSIG10, ZNF625-ZNF20, SLC38A1, COX7A2P2, ZNF480, BAG4, API5, MAD2L1, ZNF107, NCOR2, FBRSL1, GIT1, ZNF281, GDI2, ASCC3, PRIM2, TGDS, FBXO5, NFE2L1, MAPK11,
ZFAND6, BROX, GNB2, IL23R, FAM219A, BLM, PTPN23, PRKAB1, ZNF614, ZBTB21, NFIX, CDC42BPB, CYP1D1P, NT5CP2, SSBP2, SLC16A1, PDLIM7, ZNF486, STMN3, GNA11, LMF2, AGPAT1, CIRBP, DNAJC5, NOC3L,
NHEJ1, ZNF121, MDN1, NHERF2, MAP4, TMX1, CCNC, SRP9, SNRNP70, CCDC138, PABPN1, HLA-DPB2, PTMS, MOB1A, PAICS, RFNG, MAPRE3, TSPAN9, NUP107, CCNT2, SUGT1, EEF1A1P22, SEPTIN1, ABR, AASS,
EPB41L1, RNF187, TDP1, MEGF8, CEP170B, NAA15, THAP9, CHEK1, NRBP2, ZNF765, PARPBP, WDR3, SPATA1, ZC3H7B, GOLT1B, TMEM209, SSBP4, LCORL, CRYZP1, SUPT16H, ZER1, OR51A2, SMARCD3, MORF4L1, ZNF518A,
MED6, PRORP, ARF3, AGPAT3, WDR5B, PHC1, PARN, TOLLIP, THRA, PACS2, ZNF426, ELOBP2, NELFB, USP9X, CAMTA2, TRIM59, PRR14L, G2E3, TRAJ29, TFAM, ACAP3, CUEDC1, PLXNB2, RBBP4, PPDPF

Transcription factor: ZNF845 (zinc finger protein 845)
